Organism: Homo sapiens
Source: Enrichr library DisGeNET
Set type: genes associated with a disease
Resource: https://www.disgenet.org

Genes (16):
- CPLANE1 (ciliogenesis and planar polarity effector complex subunit 1)
- DACT1 (dishevelled binding antagonist of beta catenin 1)
- EFTUD2 (elongation factor Tu GTP binding domain containing 2)
- HYLS1 (HYLS1 centriolar and ciliogenesis associated)
- KIF7 (kinesin family member 7)
- LETM1 (leucine zipper and EF-hand containing transmembrane protein 1)
- LMBR1 (limb development membrane protein 1)
- NEK1 (NIMA related kinase 1)
- NELFA (negative elongation factor complex member A)
- NSD2 (nuclear receptor binding SET domain protein 2)
- SALL1 (spalt like transcription factor 1)
- SALL4 (spalt like transcription factor 4)
- SHH (sonic hedgehog signaling molecule)
- SMO (smoothened, frizzled class receptor)
- TCTN3 (tectonic family member 3)
- TFAP2A (transcription factor AP-2 alpha)

Gene list: Polydactyly preaxial type 1
